TERT-RMRP complex
Sus scrofa, Gene Ontology annotations

A ribonucleoprotein complex that has RNA-directed RNA polymerase (RdRP) activity, and is composed of telomerase reverse transcriptase (TERT) and the non-coding RNA component of mitochondrial RNA processing endoribonuclease (RMRP).

Identifier: GO:1990572
Synonyms: telomerase reverse transcriptase:RMRP RNA complex
Parent terms: is a RNA-directed RNA polymerase complex; is a ribonucleoprotein complex
Aspect: cellular component
Evidence codes: IEA electronic annotation

Genes annotated directly (1):
- TERT (telomerase reverse transcriptase): part of, IEA
